PMC6042247-NIHMS966841-supplement-Sup Table 2.xlsx-Gene Sets-MAP3K15 MAP3K15
Homo sapiens, Enrichr library Rummagene kinases

Study: PMC6042247
Set type: gene sets mined from supplementary tables of open-access papers
Resource: https://rummagene.com/

Genes (46):
- PLAT (plasminogen activator, tissue type)
- INHBB (inhibin subunit beta B)
- GBE1 (1,4-alpha-glucan branching enzyme 1)
- ISG20 (interferon stimulated exonuclease gene 20)
- ITGB4 (integrin subunit beta 4)
- HMGCS2 (3-hydroxy-3-methylglutaryl-CoA synthase 2)
- TSPO (translocator protein)
- AFAP1L1 (actin filament associated protein 1 like 1)
- JAG1 (jagged canonical Notch ligand 1)
- PARP9 (poly(ADP-ribose) polymerase family member 9)
- B4GALT1 (beta-1,4-galactosyltransferase 1)
- PRKCE (protein kinase C epsilon)
- CST7 (cystatin F)
- COX6A2 (cytochrome c oxidase subunit 6A2)
- SORD (sorbitol dehydrogenase)
- VPS37D (VPS37D subunit of ESCRT-I)
- SURF1 (SURF1 cytochrome c oxidase assembly factor)
- MKNK1 (MAPK interacting serine/threonine kinase 1)
- KIF15 (kinesin family member 15)
- ERN1 (endoplasmic reticulum to nucleus signaling 1)
- SELENOW (selenoprotein W)
- CDK5RAP2 (CDK5 regulatory subunit associated protein 2)
- SMC4 (structural maintenance of chromosomes 4)
- PSMB10 (proteasome 20S subunit beta 10)
- ARL4A (ARF like GTPase 4A)
- GFI1B (growth factor independent 1B transcriptional repressor)
- SERPINE1 (serpin family E member 1)
- STC1 (stanniocalcin 1)
- BBOX1 (gamma-butyrobetaine hydroxylase 1)
- CTSK (cathepsin K)
- YBX2 (Y-box binding protein 2)
- FAS (Fas cell surface death receptor)
- VIM (vimentin)
- MCM5 (minichromosome maintenance complex component 5)
- PTGIR (prostaglandin I2 receptor)
- RALGDS (ral guanine nucleotide dissociation stimulator)
- THBS1 (thrombospondin 1)
- RAD23A (RAD23 nucleotide excision repair protein A)
- NR1I2 (nuclear receptor subfamily 1 group I member 2)
- CHGB (chromogranin B)
- CXCL12 (C-X-C motif chemokine ligand 12)
- SDCCAG8 (SHH signaling and ciliogenesis regulator SDCCAG8)
- CLTA (clathrin light chain A)
- PSMC2 (proteasome 26S subunit, ATPase 2)
- GALK1 (galactokinase 1)
- FARP1 (FERM, ARH/RhoGEF and pleckstrin domain protein 1)
